stat13
Homo sapiens, Harmonizome dataset GeneRIF Biological Term Annotations

Set type: biological term
Association: gene-biological term associations from literature-supported statements describing functions of genes
Measurement: association by literature curation

Genes (14):
- TLR4 (toll like receptor 4)
- CX3CR1 (C-X3-C motif chemokine receptor 1)
- IL27 (interleukin 27)
- GNAI1 (G protein subunit alpha i1)
- NFKB1 (nuclear factor kappa B subunit 1)
- CASR (calcium sensing receptor)
- SP3 (Sp3 transcription factor)
- SP1 (Sp1 transcription factor)
- IL6 (interleukin 6)
- CX3CL1 (C-X3-C motif chemokine ligand 1)
- STAT1 (signal transducer and activator of transcription 1)
- STAT3 (signal transducer and activator of transcription 3)
- RETN (resistin)
- GCH1 (GTP cyclohydrolase 1)
